Organism: Mus musculus
Source: CellMarker 2.0
Tissue: Blood
Condition: normal

Marker genes (2):
- Igll1 (immunoglobulin lambda-like polypeptide 1): experiment (PMID 32877675)
- Ctsg (cathepsin G): experiment (PMID 32877675)

Cell type: Lymphoid-primed multipotent progenitor cell(LMPP), Blood
Cell Ontology: CL:0000936
Papers: Controlled Cycling and Quiescence Enables Efficient HDR in Engraftment-Enriched Adult Hematopoietic Stem and Progenitor Cells. Cell reports 2020 (PMID 32877675)
